# gfzf (GST-containing FLYWCH zinc-finger protein) (part 1 of 2)

Organism: Drosophila melanogaster
Source: GTRD 18.06
Method: at least one ChIP-seq meta-cluster of the factor in the promoter, -1000 to +100 bp from the transcription start site

Bound genes (3588):
msl-2, cic, CG43867, sgg, CG15715, CG15528, Kcmf1, CG4511, lncRNA:CR44966, asRNA:CR44850, CG6985, lncRNA:CR43765, NdufV3, RpS19b, CG14757, AMPdeam, CG11398, CG4942, Brca2, Vps37B, MTF-1, eIF2Bepsilon, Spn88Eb, MCPH1, Hil,
Shark, tRNA:Pro-CGG-2-3, Kul, CG1344, Tep3, Hap40, Mnt, CG42699, Nop17l, CG5746, PAN3, CG7872, Aduk, emb, csw, Tgt, sra, Sec8, CG7632, TM9SF3, FBgn0044510, Rpt6, CG13295, CG9344, CG32264,
Polr2D, Ctl1, cyr, rdgBbeta, CG17528, spn-D, ScsbetaA, omd, CG14985, Hmbs, ZnT77C, FBgn0033465, CG16812, Pus1, ND-13A, CG13807, LPCAT, CG9727, Rs1, dgrn, Bem46, Elp1, PCNA, CG15120, Vps20,
Parg, Atx2, daed, CG10581, Tip60, Nthl1, Nup58, MRP, stl, ncd, nmd, CG7990, RpL32, kuk, Cbl, Usp2, Unc-76, Rif1, CG16972, crol, grnd, IFT52, Vps4, CG16953, CG14440,
CG5445, Ubc6, Arpc5, milt, Rnb, Bin1, Utx, Psf3, neur, Mtpalpha, lute, RpS7, Cip4, GPHR, Tango11, tinc, CG3548, Cortactin, snoRNA:Me28S-A2113, CG9004, AdipoR, ics, alpha-Cat, Oseg1, CG15347,
MED8, lncRNA:CR44619, Hsp68, Paf-AHalpha, CG5214, sd, Ptp4E, O-fut2, cm, CG16952, CG1105, RNaseZ, scny, cg, CG32573, Golgin104, CG5500, bmm, Nup153, meigo, lncRNA:CR45472, TfIIS, Sema1a, CG42306, Phf7,
MBD-like, Blm, wls, ND-39, pain, Kdm3, obe, CG16903, Pfrx, ADD1, CG14818, Cyp6a22, Tgi, CG3652, CG11537, CG31636, alc, Hel25E, Nelf-A, Mov10, Su(dx), CG17127, RpS24, cid, CG10336,
lncRNA:CR45187, Chd3, CG12093, CG17746, mip120, CG11247, Nak, porin, CG5112, Ccdc85, CG32112, FAM21, Vang, key, 128up, Caper, CG7974, CG3198, CG6983, app, Blos4, asRNA:CR43916, mew, pum, aux,
CG5569, mir-34, VhaAC45, CG2224, CG7857, CG32066, Drat, THADA, D19B, Golgin97, Ten-a, SmD3, Rpp30, jigr1, Mhcl, pyx, ben, Sxl, RNaseX25, slpr, CG30423, Caf1-180, CG7326, Mic26-27, CG34293,
CG8135, FBgn0265434, TBPH, CG31381, Rip11, CG13994, Neos, CG45088, CR33318, CG15213, ena, Set8, CG13014, CG14545, Eb1, Pym, RpS29, lncRNA:CR43870, Pde11, Lmpt, CG14341, Fam92, Paip1, gig, RpL17,
Pcf11, CG9948, CG32590, amon, snoRNA:Me28S-G3081a, Lst8, ewg, RhoGAP19D, Myo31DF, lncRNA:CR46102, asRNA:CR43933, vnc, Snrk, CG31342, robo1, CG9391, CG9030, CG42568, Mgat3, elg1, SelR, lncRNA:CR42794, prel, CG43293, MED6,
tej, Hydr2, Vrp1, ATPsynG, Pis, lncRNA:CR45478, spel1, Sgs3, RpL23A, Set2, jub, CG2100, CG5916, CG43954, CG17490, CG7065, frc, CG31041, CG11307, CG10738, fu, Daao1, ave, ATbp, Dpit47,
OstDelta, CG13893, lncRNA:CR43830, hob, CG3594, tth, CG17292, CG2247, Oda, CG46303, ball, Polr3A, CG33144, CycD, CG8642, gudu, aurB, Not3, Syngr, CCT7, smash, CG9281, CG6418, DIP2, Cad87A,
CG33096, fl(2)d, CG12112, CG5846, Zpr1, CG1486, ATPCL, CG31955, tral, Snp, Atg18b, CG32428, asRNA:CR44807, snf, RpS4, fsd, CG13872, mod(mdg4), CG31064, mthl1, CG1354, CG1532, arr, l(2)34Fd, Sh3beta,
CG31125, inc, CG12698, Cisd2, Klc, CG5235, nudE, Lrch, Csk, CG32409, mip40, ctrip, Arglu1, Vps28, Muted, Cks30A, asRNA:CR44291, FBgn0015393, dgt3, Spase25, Dbp21E2, RabGGTa, mub, eIF5B, sdt,
CG32202, Mis12, CG17593, Hr39, CG15012, siz, CG5885, sqh, ND-20, eIF6, CG42391, Ugalt, CG16868, S1P, CG3626, Aptx, RpL27A, AGO2, spdi, Nadk1b, CG7483, CG43062, mRpS31, CG14965, ATPsynE,
Drsl6, MICU1, nmo, CG30389, bsf, vih, CG5902, CG4022, pod1, fln, CG12075, CG5126, CG11279, rngo, Art1, CG11178, cathD, IntS1, CG10931, RpS30, Sry-delta, CG3176, CG4927, l(3)76BDm, Crtc,
ca, CG16721, CG15912, lncRNA:CR45221, pim, Mbs, Pp2C1, NKAIN, Cog7, scramb2, E(Pc), CG32100, vlc, akirin, WASp, CG42340, cdi, BthD, bora, Ku80, CG32448, CtsL1, mge, Coa7, PolA2,
Hrb98DE, Rbpn-5, CG15923, CG44249, Gdi, janA, CG8635, pcm, gukh, Pat1, CG6276, twf, ZAP3, Mkp, CG3225, Ate1, H, CG13204, CG42382, awd, ms(3)K81, CG5664, conv, CG4293, AMPKalpha,
sav, Mcm6, Mondo, pygo, sl, rush, scramb1, mio, Mpcp2, Fnta, Slh, Rala, Nap1, His3.3A, Pomp, Ocrl, lncRNA:CR31044, CG14683, mora, PPP4R2r, Uhg4, Lam, CG7379, Syx16, CG32278,
RpS15Aa, Ufsp1, CG42260, CG1142, CG17163, CG5532, nbs, Rho1, Tdg, park, CG6961, pcx, sncRNA:204, CG32301, alphaTub84B, CG31717, SNF4Agamma, sgll, Nep7, CG10418, RasGAP1, Usp30, FBgn0285962, yrt, grau,
Iru, CG9304, CG1236, msn, Fip1, Ptip, lncRNA:CR44294, CG3609, CG1812, fdl, Polr3I, Meics, dob, Rpt4, EndoB, CG6204, 14-3-3epsilon, CG11456, Srlp, dsh, CG11436, puc, Arpc4, Alg10, Trf,
Mettl2, chn, CG34376, csul, CG43345, GXIVsPLA2, dlg1, Brms1, snoRNA:Psi28S-1232, CG8908, TRAM, Mad, fz4, CG6191, asRNA:CR45873, asRNA:CR45912, Hip14, SamDC, CG12279, PNKP, Ubr1, Ipk1, Med, 14-3-3zeta, Elp6,
snoRNA:Psi28S-1153, CG11050, CG10068, CG12375, Sirt4, Tdrd3, plu, CG12991, uncNacbeta, Mrm2, p47, Atg8a, ZnT63C, CG5823, CG43322, RpL29, P5cr-2, CG3894, pall, Tsp, mld, CG5114, HP1c, CG7530, Usf,
Gyc76C, fs(1)K10, cmet, CG16711, CG15386, CG1677, IntS2, eIF2beta, CG10444, Mtp, Orc6, PolE4, Tmem43, bol, RpS3A, Sirt1, RpL14, CG7519, Psf2, kdn, solo, CG31111, l(2)k09913, CG14879, CG31278,
CCDC53, Meltrin, Rpn8, Fkbp39, IPIP, ClpP, tau, CG15739, Karybeta3, wgn, nudC, mRpS10, DUBAI, CG9150, CG8671, MKP-4, Coq4, grsm, kz, Rad23, CG4806, Cnb, CG17568, eas, FucT6,
Gar1, pigeon, Droj2, Bcs1, mei-S332, lncRNA:CR44440, AIMP2, CG7272, CG2493, wek, RpL38, MRG15, hppy, su(sable), CG8778, Hmgcr, Snx27, mRpS6, Nle, Nup44A, Nipped-A, CG3104, CG31751, RtcB, Piezo,
Nasp, gammaTub37C, CG6845, PhKgamma, nej, CG4199, rogdi, RpL7, RagC-D, CG3625, Nup35, RpS18, CG13771, mts, CG11808, CG32147, CG3744, chic, ArgRS-m, drpr, Marf, asRNA:CR42547, papi, Reck, frtz,
CG10616, asRNA:CR45009, DnaJ-1, mTTF, CG15717, scaRNA:MeU5-G38, Alg9, Polr1F, snoRNA:2R:9445410, CG9886, CG2685, CG31886, Prim2, Nup205, CG11309, Gem2, CG31229, Fim, asRNA:CR44989, eEF1gamma, tRNA:Trp-CCA-2-2, CG32267, Snoo, wcy, hang,
sll, BORCS7, Rrp5, barc, CG4984, Srrm1, S6KL, ox, Uhg1, dmpd, Bet5, mir-982, lncRNA:CR44458, Rm62, BigH1, tRNA:Trp-CCA-2-6, CG11902, Polr2A, Hira, CG9231, Rtf1, Ada3, alpha-Catr, Tim23, Sec20,
CycB3, Dlip3, prod, CG7650, CG12288, FBgn0058178, EndoA, CR33221, bigmax, CG34396, CG14100, TM9SF2, B4, cuff, PH4alphaEFB, asRNA:CR43467, lncRNA:CR44415, Naa20A, Rnf11, CG3909, CG18048, CG13784, RhoGAP92B, CG11755, cib,
CG17778, Bicra, CG17168, Jupiter, CG32262, CG3529, stck, Rrp47, eIF3g1, RalGPS, Kdm4A, anchor, 5PtaseI, RhoGEF4, Plc21C, CCT2, CG13148, HERC2, CG7492, CG31145, Cpr62Ba, Rab18, NTPase, Tomosyn, CG11360,
CG17598, Ada2b, CG32679, BBIP1, Membrin, Pih1D1, Ent1, GlcAT-I, CG8353, pigs, RpL15, crb, mGluR, Tnpo, rgr, MED4, Pex3, CG6154, CycB, Strip, Mkrn1, CG12159, alpha-Man-Ia, SppL, CycT,
comt, Pka-C1, Yeti, tos, Akap200, mRpL40, CG18011, Pep, CG11563, agt, nanos, Fs(2)Ket, tant, CG4949, Hsc20, Cbp20, LeuRS-m, fs(1)Yb, Letm1, Caf1-105, Ravus, CG43367, atms, mthl2, Acer,
C3G, CG31688, CG10353, CG7755, CG13970, tex, Dyb, Pglym78, CG7054, CG8837, Pgi, Tm1, DppIII, MED1, nonC, Diedel, Adk3, lin, Naa60, RapGAP1, Spn, CG9346, CG1265, RpL22, dgt6,
CG11986, Pdha, viaf, lncRNA:CR44209, Start1, CG15445, bwa, Grip163, Boot, Frl, mu2, CG2790, CG11906, RnpS1, CG1750, CG5674, lncRNA:let7C, scra, CG16787, anne, RpS14a, CG8036, Septin1, ref(2)P, CG32473,
dikar, Ccdc114, CG44001, WDR79, l(2)SH0834, Atpalpha, CG10038, Spn27A, CG8924, MFS3, TTLL12, mi, r, bgcn, CG4364, CG1888, Slc25A46a, CG3520, dmrt93B, CG10333, DAAM, CG6659, Smyd4-4, tmod, RpS28a,
Ns4, Spn28Db, AP-1mu, kkv, CG16896, Mnn1, rhea, Ski6, spn-F, CG10602, snoRNA:Me28S-G3255a, asRNA:CR43609, Hacd2, Tbce, CG7220, pasi2, JMJD7, Mppe, E2f1, CG8950, PolD1, CG31344, CG10669, Faf2, Cand1,
ND-AGGG, waw, Usp5, Upf2, clu, CG44532, CG5359, Syx17, her, ZnT49B, mrt, swa, CG42724, CheA56a, Hsc70-4, Dredd, Rok, CG4853, Mau2, EMC2A, Wdr62, Pak, Dad1, Zip89B, nemy,
PolD3, upSET, CG12091, Dmtn, jar, GlnRS, dhd, CG17977, Rat1, CG32017, l(2)gd1, CG5191, mRpL22, CG13192, CG5377, CG4080, Ho, asRNA:CR46070, Gdap2, Socs36E, l(2)k05819, Tango6, Sec22, Rubicon, GstT3,
CG42304, CG5973, Men-b, CG6685, d4, SerT, CG17221, asRNA:CR44067, MED9, CG8526, Dlish, MED26, sncRNA:649, Pdhb, CG9922, PolH, CG10274, CycH, Dcps, lncRNA:CR45444, car, kin17, Prosbeta7, ci, CCT4,
snoRNA:Me28S-U2134a, CG44774, rut, CG14650, IntS3, RpL5, Tango14, asRNA:CR43786, Pp1alpha-96A, Strump, Boh2, Pi3K21B, Ada2a, Rtc1, Hsf, lncRNA:CR45446, Fen1, lncRNA:CR32368, Src64B, CG11089, CG32767, lncRNA:CR45670, hiw, CG12219, CG6766,
CG1998, CG14174, CG33155, LSm7, Vha13, CDase, CG9328, Unc-115a, Cyp6u1, Pits, Su(var)2-10, lncRNA:CR43686, hrg, wap, CG32365, Ptp52F, ago, lncRNA:CR45643, Arv1, Ntf-2, Plp, eIF2Bbeta, lncRNA:CR45276, mkg-p, Nf-YB,
Ero1L, dmt, CG10321, sigmar, Pex11ab, Edem2, Patj, CycE, Sras, Noc3, par-1, Ube4B, cmb, Ire1, Synj, Mcm10, apolpp, CG11857, Bro, CG1965, Rtnl2, betaCOP, CG7202, Gos28, LIMK1,
Sptz, Setd3, CG14641, CG4502, CG7920, Lac, RpL24, FBgn0267912, CanB2, RpL37-1, CG8441, Ubc10, Sfxn2, ko, CG14043, Adar, Adck1, prage, S, Dpm2, mbc, lncRNA:CR43496, roh, sws, enok,
zda, lncRNA:CR44078, snoRNA:Me28S-A774b, CG33095, Tom40, CG7049, Ank, mib1, sax, qvr, sli, CG3902, CG11164, CG9067, HIP, Arl5, mbt, Tig, Tpi, Cep135, Dora, CG1703, Pmi, Not11, CG33932,
Hsp83, pAbp, Vha100-1, Vhl, Drice, Jarid2, Prosbeta3, p120ctn, CG7728, colt, AnxB9, lncRNA:CR43958, MEP-1, CG5886, CG11779, FBgn0086082, CG7536, BckdhB, PDZ-GEF, mRpS30, cos, mura, CG5913, c12.2, CG4951,
Agpat3, CG9300, MED22, Pkn, Clic, mthl10, lace, Nup50, Cka, CG42671, Fign, CG7656, Max, CG14712, spg, bisc, tub, CG5068, Plekhm1, FBgn0029899, CG5250, ATPsynF, CG6761, Sap130, Sec24AB,
lap, tRNA:Tyr-GTA-1-8, Cypl, Asator, Nufip, rnh1, Ald1, Rnf146, CG9630, Abl, Bap60, lncRNA:CR46085, dao, Prx3, c(3)G, Scsalpha1, ND-B18, l(2)k01209, CG4968, TTLL4B, Slip1, CG7655, CG6179, Src42A, Ifrd1,
htt, Dpm3, Nuf2, me31B, Nopp140, CG17486, vsg, SCaMC, promL, Lnk, CG7694, Hrb27C, baz, CG5742, PolI, Su(var)3-3, CG10254, Ttd14, Cpsf73, EDTP, P5CDh1, Arf6, AP-2mu, Grp170, mEFTs,
Cyfip, Sgt, sky, Apc, Ist1, Fmr1, CG5516, CG11694, CG9875, I-2, LRP1, Pgam5, CG14762, CG11170, pck, AsnS, Tmem131, Ask1, CG5003, DnaJ-H, CG31141, CG14795, lds, wal, CG34132,
lncRNA:CR45717, Kdm2, Dhc36C, CG33523, trbl, CG1620, Pcmt, Fdx2, Tsen34, galectin, Spt-I, CG13339, Tsp86D, CG15877, CG2926, Arpc3A, Rhp, CG8765, pcs, SmF, CG17660, CG4678, CG13484, CG12948, CG3618,
Nrx-1, Tpr2, Rsph1, Dcr-1, Pms2, eff, CG5447, lncRNA:flam, Ugt316A1, sei, CG15390, Regnase-1, Mul1, x16, Spred, dome, CG14777, noi, Axn, Rpn13, CG10209, CG1360, Lkb1, Grx3, FeCH,
RhoGEF3, Galk, CG3408, stmA, Bmcp, CG6051, NHP2, Pc, Hrs, Ubqn, nonA, conu, CG5721, asRNA:CR44367, lncRNA:CR44034, tyf, Ncoa6, CR43158, Sirt6, CG14767, lncRNA:CR44784, l(2)05287, CG42324, endos, CG34033,
Trxr1, snoRNA:Psi28S-2949, CG7457, lncRNA:CR32582, Fancm, CG11267, beta-Spec, CG17636, Atg6, CG9674, CG6023, casp, CG5828, SREBP, CG42613, CG4887, RpL11, CG5921, pug, CG6094, UbcE2H, UQCR-C2, ninaG, ari-2, ND-SGDH,
CG8188, CG9330, CG6420, CG12391, Ripalpha, CG8004, CG8620, Papst2, Tg, mldr, ValRS, lilli, CG11970, fax, Pcl, sowah, HIPP1, CG12702, l(3)07882, Snm1, Pask, TBC1D5, ssp3, Trf2, Rbf,
CG14968, Cdc5, lncRNA:CR45474, Asap, CG34447, CG30020, Orai, CG3337, Mvk, Jasper, Pgk, Vps13D, Ssl1, RpS26, dgo, CG14074, CG32436, Bap111, mRpL1, Zwilch, kst, CG6724, CG8927, CG3847, CG1571,
mthl8, CSN7, CG5676, Edc3, Tailor, asRNA:CR46038, COX8, Hr78, Hecw, FBgn0261014, CG33217, Zip102B, RpL27, Syx7, CG11444, Arp2, px, Sulf1, ppk5, CG5439, TfIIEalpha, CG30491, crc, Scm, P32,
CG5065, Abi, CG3165, CG17249, SmE, Nubpl, CG6928, Ulp1, Larp4B, Acbp1, Pde9, CG13690, CG8010, for, CG11562, Khc-73, shrb, dia, asRNA:CR44019, CG5199, lncRNA:CR44299, CG8939, Bet3, CG9663, CG14408,
Yod1, Ranbp16, alien, Nrx-IV, Usp47, dpr19, CG7231, CG8833, PIG-H, CG6425, CG10462, Nup75, eIF3d1, MAPk-Ak2, Stim, Dic1, trr, CG10214, CG7772, BicD, Evi5, ey, CG17855, BuGZ, CG43346,
Mtch, l(1)G0004, heph, Myd88, CG8401, CLIP-190, CG45100, CG15042, snoRNA:Me18S-C1831, CG31021, FBgn0036998, Dhc64C, CG12084, AsnRS-m, kra, CG1529, Osbp, zetaCOP, Argk2, Adck5, snRNP-U1-70K, mRpL12, ppl, CG30015, ckn,
Pof, Tsp26A, Echs1, CG1578, Pax, Dip-C, Gmer, CG13430, Arfip, CG42788, rho-4, CG17002, Rpt1, Arc42, Pect, lncRNA:CR43989, Gprk2, alph, TMEM216, CG6701, Dronc, tRNA:Tyr-GTA-1-7, lobo, Phf5a, Ufl1,
FBgn0038421, CG14630, armi, LRR, CG12851, corn, slmo, Khc, CG8155, CG42374, CG13671, sba, Sox102F, Mlf, CG17816, FBgn0028974, CG16888, RpL18, Elp3, TfIIA-L, Hsc70-5, CG17327, CG9588, CG7988, Nnk,
CG7071, CG11674, Vml, cpa, Ars2, Slik, ND-B12, Srp54, Cpes, mRpL16, sncRNA:641, dah, Rep, Uhg8, VhaM9.7-c, mir-4957, CG33298, Phb2, msl-3, TAF1B, CG8089, lncRNA:CR44103, Dhdds, Scgbeta, sub,
FBgn0031821, Drak, CG6923, FBgn0035416, lncRNA:CR46258, CG7130, CG31998, CG34200, Arl4, Mcm5, CG11723, CG10445, Srrm234, CG9068, TM4SF, CG8093, Df31, HPS4, Irc, scaRNA:MeU5-C46, CG1927, Gint3, LysRS, CG7430, Swt1,
Prp31, CG18528, Swip-1, Snx3, Nnf1b, Lasp, lwr, asRNA:CR44962, CG11638, wac, asRNA:CR45891, AP-1-2beta, Vps16B, CG11617, Klp68D, Zip99C, krz, Or9a, CG32814, Nf-YC, Plod, CG18549, asRNA:CR45828, Hus1-like, su(f),
velo, stac, CG33228, Got1, Spase22-23, Snup, CG8360, ash1, CG8814, l(2)dtl, Desat1, pie, Nse1, CG12766, CG42526, CG10731, CG7611, Sap-r, Rop, Rrp42, ec, CG3085, CG5715, CG2794, CG10973,
CD98hc, Claspin, Prp3, CG34310, CG9257, raskol, CG3566, CG1103, SNRPG, syd, fs(1)h, RhoGAP1A, Ack-like, RpLP1, CG8031, vari, asRNA:CR43425, FBgn0026370, Bgb, mtd, squ, Myt1, ATPsynD, Btk, CG7227,
BNIP3, CG7963, nclb, CG1902, snoRNA:Me28S-U3344a, CG3556, MED21, Pus10, CG12024, CG5880, CG6788, CrebB, cyp33, Polr1H, CG34355, Fbxo42, Xbp1, Taf4, Fas1, puml, Phm, RhoGDI, Sar1, Spt, Mink,
Spc105R, Pgant3, Smg6, Fpps, CG33465, CG30414, Mccc1, CG3156, mats, galla-2, cdm, Msh6, Itgbn, CG12016, flfl, Cdk4, lncRNA:CR44127, CG7945, Gnf1, VhaM9.7-b, CG15375, His4r, CG14435, fal, ear,
kri, CG2059, Ppt2, fliI, glo, eIF3f1, CG8300, Nup188, Prosbeta5, Pka-C3, RnrL, Gnpat, PSMG1, osp, ldbr, Creld, mms4, CG4911, CG17681, CG12194, Fsn, CG30289, lncRNA:CR44092, not, Rab30,
Frmd5, Glo1, CG6040, P5cr, CG14441, beta4GalT7, alpha-Spec, G9a, CG10984, CG32176, Efr, CG10804, Dh44, CG7275, mbo, sturkopf, RpS13, CG12848, CG14194, Ant2, twr, capt, pico, GCS2alpha, RpL13A
